Cecum LS513 PDB:200123 LS513 CRC65
Homo sapiens, Enrichr library ProteomicsDB 2020

Set type: proteins with high abundance in a cell line or tissue by mass spectrometry
Resource: https://www.proteomicsdb.org/

Genes (582):
ABCB1, ABCC3, ABHD11, ABHD14B, ABHD6, ABI1, ACAA1, ACAA2, ACBD5, ACOT11, ACSL5, ACSM3, ACSS2, ACY1, ADAM15, ADAP1, ADAT1, AFAP1L2, AGMAT, AGPAT2, AGR2, AGRN, AJUBA, AK1, AK3,
AKR7A3, ALDH1A2, ALDH2, ALDH3A1, ALDH3B1, ALDOA, ALDOC, AMACR, ANKRD10, ANKRD22, ANKRD54, ANKS4B, ANXA11, ANXA13, ANXA3, ANXA9, AP3S1, APBB2, ARAP2, ARFIP1, ARHGAP32, ARHGAP39, ARHGAP5, ARHGEF10L, ARHGEF40,
ARHGEF5, ARL15, ARRDC1, ASL, ASS1, ATAD5, ATP10B, ATP12A, ATP1A1, ATP1B1, ATP5F1C, ATP5MG, ATP8B1, ATP9B, B2M, BAIAP2L1, BCAS1, BCL2L15, BCOR, BIRC2, BKGD, BNIP3L, BSPRY, BTD, C1GALT1C1,
C1orf116, C9orf40, CAB39L, CADPS, CAMSAP3, CANT1, CAPG, CAPN15, CAPN2, CAPN5, CAPZA1, CASZ1, CBFA2T2, CCDC28A, CCDC33, CCDC85C, CCT6B, CD46, CDC50B, CDH1, CDH17, CDS1, CEACAM1, CEACAM5, CEACAM6,
CEP76, CES2, CHCHD5, CHDH, CKMT1B, CLDN4, CLIC1, CLINT1, CLN5, CLSTN1, CLYBL, CNDP2, COA5, COBL, COG2, COG3, COL17A1, COX4I1, COX5B, COXFA4L3, CRAT, CRTC2, CRYL1, CSPP1, CTNNB1,
CTNNBIP1, CTSD, DAB2IP, DCTD, DDAH1, DDC, DDR1, DENND4C, DGAT1, DGKQ, DHFR, DHRS11, DHRS3, DHRSX, DHX32, DLG1, DNAJC25, DOCK6, DPCD, DPEP1, DPYSL2, DSTN, DTX2, DUSP23, DYNC1I1,
EBAG9, ECM1, EEPD1, EFNB2, EIF4EBP2, ELF3, ELMO3, ENDOG, EPB41L1, EPB41L2, EPB41L4B, EPC1, EPCAM, EPHB3, EPHX2, EPRS1, EPS8L1, EPS8L3, ERBB3, ERCC5, ERF, ERMP1, ERP44, ETFB, ETHE1,
EVPL, EXPH5, FAAH, FAAP100, FABP1, FAM3C, FAT1, FBXL15, FBXL17, FBXL6, FBXL8, FBXO11, FCER1G, FCHO2, FDPS, FHIP1A, FHIP1B, FILIP1L, FLVCR1, FOXP4, FRK, FUCA2, FXYD3, GALE, GALNT12,
GALNT4, GALNT5, GBA2, GCC2, GDA, GDF15, GDPD3, GFUS, GGH, GIPC1, GLB1L2, GLCE, GLOD4, GLT8D1, GNE, GNPAT, GNPTAB, GOLGA1, GOLM1, GPA33, GPR180, GPSM2, GPX2, GSKIP, GSTK1,
GSTP1, GTF2IRD1, HAGH, HDHD3, HEBP2, HEPH, HEXA, HEXB, HKDC1, HMGB1, HOOK1, HOOK2, HSD17B2, HSD17B4, HSDL2, ICA1, IDH2, IFNGR1, IFT74, INPP1, INPP4B, IQGAP3, IRF2BP2, IRF6, IRS2,
ITFG1, ITGA2, ITGB4, ITGB6, ITGB8, ITM2B, ITPA, ITPKC, ITPR3, JPH1, KDM6A, KIAA0319L, KIAA1191, KIAA1217, KIAA1671, KIF13B, KIF1C, KLC4, KRAS, KRT20, KRTCAP3, LACTB2, LAD1, LAMA5, LAMP1,
LARP6, LASP1, LCN2, LDAF1, LENG9, LGALS3, LGALS4, LIMA1, LLGL2, LMO7, LMTK2, LPCAT2, LPCAT4, LRP10, LRRC1, LRRC42, LRRC57, LSR, LYST, LZTFL1, MACC1, MACF1, MACROD1, MAPK3, MARK2,
MARVELD3, MAST4, MBOAT1, MET, MICAL2, MIER3, MINK1, MIPEP, MLEC, MLX, MLXIP, MMGT1, MRPL14, MRPL16, MRPL33, MRPS24, MRPS25, MST1R, MT-CO3, MT-ND6, MTFMT, MTRF1, MTUS1, MUC13, MVD,
MVP, MYH14, MYO15B, MYO1A, MYO1D, MYO5B, MYO7B, NAB1, NADK, NDFIP1, NDFIP2, NDRG2, NDUFS1, NDUFS5, NEBL, NEK3, NEO1, NFAT5, NGRN, NHSL3, NR2F6, NRCAM, OPLAH, OSBPL5, OSBPL7,
P2RX4, PACS2, PAFAH1B2, PAFAH2, PALD1, PAM, PANK1, PARP4, PARS2, PCCA, PCCB, PCDH1, PCK1, PDK2, PDXDC1, PDZD11, PDZD8, PEX1, PEX26, PEX6, PHF12, PHF21A, PHLDA1, PHLDA3, PHLDB1,
PIBF1, PICK1, PIGG, PIGN, PIGO, PIK3C2B, PKIB, PKP3, PLCD3, PLD1, PLEK2, PLEKHA1, PLEKHA6, PLP2, PLS1, PLXNA2, PLXNB1, PLXNB2, PNPLA8, POF1B, POLI, POLL, PPIP5K1, PPM1H, PPP1R13L,
PPP1R1B, PRDX5, PROM1, PSMB4, PTGES, PTPN3, PTRH1, PTRHD1, QSOX1, RAB20, RAB25, RAB3IP, RAD17, RAD51, RALGAPA2, RBFA, RBM47, REPIN1, REPS2, RGL2, RHPN2, RILP, RIN1, RIPK3, RNASET2,
RNF149, RNF170, RNPEP, RPAP2, RPP25, RPS27L, RPS29, RPS6KA1, RXRA, S100A11, S100A14, S100A16, S100A6, S100P, SACK1B, SACK1F, SAP30L, SCAP, SCEL, SCIN, SCYL3, SDC4, SDCBP2, SECISBP2, SEL1L3,
SELENBP1, SEMA4B, SENP8, SEPSECS, SEPTIN8, SERINC5, SERPINB1, SERPINB5, SFN, SFXN3, SFXN5, SH2D3A, SH2D4A, SH3D19, SHB, SHROOM2, SHROOM3, SIK2, SLC12A2, SLC25A40, SLC27A2, SLC30A6, SLC35A1, SLC35B3, SLC67A1,
SLC9A8, SLC9D1, SMAD5, SMPD2, SMYD2, SNX13, SNX14, SORD, SORL1, SOWAHC, SOX9, SPHK2, SPICE1, SPINT1, SPINT2, SPPL2B, SPRR1B, SREBF2, SSH3, ST14, ST7, STAP2, STBD1, STK24, STK39,
STX3, STXBP6, SULT1A3, SULT2B1, SYNGR2, SYTL2, TACC2, TAX1BP3, TBC1D4, TBC1D9B, TBX3, TENT2, TEP1, TGFBR2, THNSL1, TINAGL1, TJP2, TJP3, TMCC1, TMEM102, TMEM106B, TMEM120A, TMEM128, TMEM161B, TMEM51,
TMEM59, TMEM68, TMSB10, TMT1B, TNRC18, TNS4, TP53I11, TPCN1, TPD52L1, TPRN, TRERF1, TRIM16, TRIM2, TRIM36, TRIOBP, TSC22D1, TSPAN1, TSPAN3, TSPAN8, TST, TSTD1, TTC21B, TUBGCP5, TUFT1, TXN,
TXNDC17, TYW1, UBE2B, UCHL3, UNC13B, UPF3A, UQCC4, UQCRC1, UQCRFS1, USH1C, USP40, USP54, VAMP4, VGLL4, VIL1, VPS13D, VPS28, WASL, WDR45B, WNK2, YY1AP1, ZBTB2, ZDHHC20, ZDHHC3, ZFAND2B,
ZFP62, ZKSCAN1, ZNF316, ZNF511, ZNF703, ZNF770, ZNF773
